Organism: Homo sapiens
Source: Alliance of Genome Resources disease annotations
Evidence codes: IAGP association of genotype and phenotype; IEA electronic annotation

Associated genes (4):
- ATP13A2 (ATPase cation transporting 13A2): implicated, IAGP | implicated via orthology, IEA based on Atp13a2 (Mmu), YPK9 (Sce), anne (Dme)
- ATP13A3 (ATPase 13A3): implicated via orthology, IEA based on YPK9 (Sce), anne (Dme)
- ATP13A4 (ATPase 13A4): implicated via orthology, IEA based on YPK9 (Sce), anne (Dme)
- ATP13A5 (ATPase 13A5): implicated via orthology, IEA based on YPK9 (Sce), anne (Dme)

Disease: Kufor-Rakeb syndrome
An early-onset Parkinson's disease that is characterized by supranuclear gaze palsy, spasticity, and dementia and has material basis in homozygous or compound heterozygous mutation in the ATP13A2 gene, which encodes a lysosomal type 5 ATPase, on chromosome 1p36.
Identifier: DOID:0060556
Synonyms: autosomal recessive Parkinson's disease 9, juvenile-onset; autosomal recessive Parkinson disease 9; autosomal recessive Parkinson disease 9, juvenile onset; KRPPD; KRS; pallidopyramidal degeneration with supranuclear upgaze paresis and dementia
Parent terms: is a autosomal recessive disease; is a early-onset Parkinson's disease; is a syndrome
